Cell type: Monocyte, White adipose tissue
Species: Mus musculus
Database: CellMarker 2.0
Cell Ontology: CL:0000576
Papers: Stress augments insulin resistance and prothrombotic state: role of visceral adipose-derived monocyte chemoattractant protein-1. Diabetes 2012 (PMID 22396205)
Tissue: White adipose tissue
Condition: normal

Marker genes (3):
- Adgre1 (adhesion G protein-coupled receptor E1): reported as F4/80; experiment (PMID 22396205)
- Itgam (integrin alpha M): experiment (PMID 22396205)
- Cd68 (CD68 antigen): experiment (PMID 22396205)
